Disease: developmental and epileptic encephalopathy 14
Species: Mus musculus
Database: Rat Genome Database disease ontology annotations
Description: A developmental and epileptic encephalopathy characterized by refractory focal seizures developing by 6 months of age and arrest of psychomotor development that has material basis in heterozygous mutation in the KCNT1 gene on chromosome 9q34.
Identifier: DOID:0080439
Synonyms: DEE14; early infantile epileptic encephalopathy 14; EIEE14; malignant migrating partial seizures of infancy; MMPSI
Parent terms: is a early infantile epileptic encephalopathy; is a autosomal dominant disease; is a developmental and epileptic encephalopathy
Evidence codes: IAGP association of genotype and phenotype; ISO sequence orthology

Genes annotated directly (28):
- Ccdc183 (coiled-coil domain containing 183): ISO from ClinVar PMID:19264732
- Celf2 (CUGBP, Elav-like family member 2): ISO from ClinVar PMID:25741868
- Clic3 (chloride intracellular channel 3): ISO from ClinVar PMID:19264732
- Dpp7 (dipeptidylpeptidase 7): ISO from ClinVar PMID:19264732
- Edf1 (endothelial differentiation-related factor 1): ISO from ClinVar PMID:19264732
- Egfl7 (EGF-like domain 7): ISO from ClinVar PMID:19264732
- Fbxw5 (F-box and WD-40 domain protein 5): ISO from ClinVar PMID:19264732
- Fut7 (fucosyltransferase 7): ISO from ClinVar PMID:19264732
- Grin1 (glutamate receptor, ionotropic, NMDA1 (zeta 1)): ISO from ClinVar PMID:19264732
- Kcnt1 (potassium channel, subfamily T, member 1): IAGP from MouseDO; ISO from OMIM; ISO from ClinVar PMID:16199547
- Lcn12 (lipocalin 12): ISO from ClinVar PMID:19264732
- Lcn15 (lipocalin 15): ISO from ClinVar PMID:19264732
- Lcn6 (lipocalin 6): ISO from ClinVar PMID:19264732
- Lcn8 (lipocalin 8): ISO from ClinVar PMID:19264732
- Mamdc4 (MAM domain containing 4): ISO from ClinVar PMID:19264732
- Man1b1 (mannosidase, alpha, class 1B, member 1): ISO from ClinVar PMID:19264732
- Mir126a (microRNA 126a): ISO from ClinVar PMID:19264732
- Npdc1 (neural proliferation, differentiation and control 1): ISO from ClinVar PMID:19264732
- Phpt1 (phosphohistidine phosphatase 1): ISO from ClinVar PMID:19264732
- Ptgds (prostaglandin D2 synthase (brain)): ISO from ClinVar PMID:19264732
- Rabl6 (RAB, member RAS oncogene family-like 6): ISO from ClinVar PMID:19264732
- Sapcd2 (suppressor APC domain containing 2): ISO from ClinVar PMID:19264732
- Snapc4 (small nuclear RNA activating complex, polypeptide 4): ISO from ClinVar PMID:16025100
- Snhg7 (small nucleolar RNA host gene 7): ISO from ClinVar PMID:19264732
- Tmem141 (transmembrane protein 141): ISO from ClinVar PMID:19264732
- Tmem250 (transmembrane protein 250): ISO from ClinVar PMID:16025100
- Tor4a (torsin family 4, member A): ISO from ClinVar PMID:19264732
- Traf2 (TNF receptor-associated factor 2): ISO from ClinVar PMID:19264732
